# ZNF264 (zinc finger protein 264)

Organism: Homo sapiens
Source: ChEA3 tissue library, upper GI
Content: genes co-expressed with the factor in samples of this tissue

Co-expressed genes (300):
TMEM192 DDX18P1 OR7E129P RP11-7F18.1 AP000857.2 NIFKP1 OR7E121P RP11-160H12.3 RP3-477M7.5 RP3-432I18.1 RP11-432M8.18 RPL26P31 VPS13B RPL21P10 SMAD2 RP3-425C14.6 SETP17 XAF1 MPV17L NAV3 NOPCHAP1 CFLAR COLEC12 RPS2P1 RP11-313M3.1
LAMA4 PEAK1 ZNF280D FAM241A SFT2D2 FRK ARHGAP28 SZT2 RPL7P11 PLXDC2 KLRD1 TMEM45A LAMC3 ZNF445 KPNA5 HNRNPCP6 DDHD1 WDPCP MIPOL1 IGHVII-44-3 SOD2 BLOC1S6 KANSL1L KYNU PBX1
DDX4 ABCC9 SYTL2 FBN1 ZC3H11D KIAA1328 RPAP2 REV3L FBXO15 RP11-109P14.8 C4BPB OSTM1 ZP2 ATXN3 PCDHA4 ABRAXAS1 ALPK1 ADAM32 KCNS2 TRIM4 RP3-340B19.2 ZBTB37 PHC3 LCLAT1 ABI3BP
AC023271.1 DYRK1A FCRL5 USF3 RPL7P20 TBC1D8B COL15A1 IGHVII-30-43 CTC-441N14.4 DDX6 ZNF37A ERVW-1 FSIP2 MAN1C1 PLCZ1 GJC1 TTC7B ADAMTS4 MX2 SAG ADAMTSL3 NEDD4 SLC16A7 CCDC80 CYB5R4
SULT1B1 CDKL5 PDGFRA DELEC1 MRTFB AF111168.1 PAG1 GNRHR2 MYO15A ATM CLN5 AC009299.4 ZIK1P1 GBP4 DNAJC10 CYSLTR1 TPRXL ARSG BLTP1 TOR1AIP2 ZNF383 CCDC122 C14orf39 HLA-DQA1 ZNF37BP
RPL15P2 ZNF521 FBXL17 TFPI CCDC144BP SETBP1 ARHGAP20 RPL23AP24 ZNF587 PRR27 AP4S1 RP11-536C10.3 REL B4GALNT2 TRIM49D1 PARP15 C2CD3 MXRA5 TPH2 CFAP54 INTU ZNF8 OPHN1 BMP2K SPARCL1
ZNF670-ZNF695 PUS7L ARHGEF12 CHST12 ICE2 CPM AL136097.1 BTBD1 STATH OPA3 TMEM212 HTN1 FAM228B NFX1 RPS6KA5 COL1A2 HINFP SMPD4P2 NAPG ASB3 TSLIG3C TCAF2 CCDC169 CFAP69 HSPD1P6
SEC31A SPATA6L MYO9A MS4A13 ZNF493 RP11-749H20.3 RPL30P15 PDE4DIP KRTAP24-1 NOTCH2 FAT3 ZNF471 USP17L11 ACOT11 CYP46A1 MORC4 ADD3 CYP3A5 LIFR BRWD1 GYG2P1 ATP6V0A2 ZNF470 HNRNPA1P40 VCAN
MFSD8 RPL7P44 ADGRA3 INPP5B CALCOCO2 CST12P AL023875.1 RP11-16L9.1 RP3-428A13.1 UTRN PLEKHA5 SRD5A1 RPL18AP15 RP11-580J4.1 SPRED1 BPIFB5P PF4 RP11-111M22.2 FAT4 ATP9B RP11-95I19.2 ZNF224 RP13-461N9.2 RP11-618M23.1 CYBRD1
TLCD2 TRIM69 OR2B2 RP11-616L12.4 CCDC144A ARHGAP5 MGA SFXN2 EIF4A1P13 ABCA1 PER2 TBC1D32 PCCA BEND6 CDON NXNL2 SUOX RP11-123C21.2 LYRM7 RP11-30P6.1 SVEP1 DFFB KMT2C GP5 GXYLT2
C1orf21 MBD5 CLK3 SCLY ZNF714 COL19A1 RP11-254A17.1 TFDP2 RP11-459A10.1 AC090154.1 RP11-178C3.6 FREM2 PROM1 RP11-651J20.1 NID1 MTR SACS PI15 CT45A8 USP34 EPC1 NIM1K CTD-2514C3.1 PRAMEF1 TTLL3
PEX26 ATF7IP FER ACTA2 GDPGP1 MOSPD2 PEG3 TRAPPC3L RPL7P35 AP004289.2 CYB5R5 UGGT2 SCN7A RASEF AC005086.1 SLC35E3 NCKAP1L SESN3 PLCG2 OR5AK3P THBS2 MPHOSPH9 RP1-37M3.8 RORA ADAM19
